Organism: Homo sapiens
Source: Gene Ontology annotations
Aspect: biological process
Evidence codes: IDA direct assay; IEA electronic annotation; ISS sequence or structural similarity

Genes annotated directly (5):
- ARHGAP44 (Rho GTPase activating protein 44): involved in, ISS; IEA
- NRXN1 (neurexin 1): involved in, ISS
- PRKCD (protein kinase C delta): involved in, ISS; IEA
- RAB3IP (RAB3A interacting protein): involved in, IEA
- SRGAP2C (SLIT-ROBO Rho GTPase activating protein 2C): involved in, IDA PMID:22559944

GO term: negative regulation of filopodium assembly
Any process that stops, prevents, or reduces the frequency, rate or extent of the assembly of a filopodium, a thin, stiff protrusion extended by the leading edge of a motile cell such as a crawling fibroblast or amoeba, or an axonal growth cone.
Identifier: GO:0051490
Synonyms: down regulation of filopodium formation; down-regulation of filopodium formation; downregulation of filopodium formation; negative regulation of filopodia biosynthesis; negative regulation of filopodia formation; negative regulation of filopodium formation
Parent terms: is a regulation of filopodium assembly; is a negative regulation of plasma membrane bounded cell projection assembly
Regulates: negatively regulates filopodium assembly
